GO term: CENP-A containing chromatin assembly
Species: Schizosaccharomyces pombe
Database: Gene Ontology annotations
Description: The formation of chromatin containing the histone H3 variant CENP-A to form centromeric chromatin. This specialised chromatin occurs at centromeric region in point centromeres, and the central core in modular centromeres.
Identifier: GO:0034080
Synonyms: CENP-A containing nucleosome assembly at centromere; centromere-specific histone exchange; centromeric DNA replication-independent nucleosome assembly; DNA replication-independent nucleosome assembly at centromere
Parent terms: is a chromatin organization; part of kinetochore assembly
Aspect: biological process
Evidence codes: IBA biological aspect of ancestor; IC inferred by curator; IEA electronic annotation; IMP mutant phenotype; NAS non-traceable author statement

Genes annotated directly (22):
- ino80 (chromatin-remodeling ATPase Ino80): involved in, IMP PMID:28904333
- mis6 (centromere connector protein mis6): involved in, IMP PMID:10864871; IMP PMID:15369671; IEA; IBA
- scm3 (CENP-A histone chaperone Scm3): involved in, IMP PMID:19217403; IMP PMID:19217404
- mis20 (protein Mis20): involved in, NAS PMID:31371524
- mis16 (histone H4 chaperone, CENP-A recruiting complex CENP-A chaperone Mis16): involved in, IMP PMID:15369671; NAS PMID:31371524
- ies6 (Ino80 complex subunit Les6): involved in, IMP PMID:28904333
- mis15 (kinetochore protein Mis15): involved in, IMP PMID:15369671; IEA
- arp8 (Ino80 complex subunit Arp8): involved in, IMP PMID:28904333
- sim3 (CENP-A chaperone, NASP family, Sim3): involved in, IMP (happens during mitotic G2 phase) PMID:18158900; IBA
- ani1 (FKBP-type peptidyl-prolyl cis-trans isomerase): involved in, IMP PMID:29194511
- mis18 (kinetochore protein Mis18): involved in, IMP PMID:15369671; NAS PMID:31371524; IBA
- ams2 (GATA-type transcription factor Ams2): involved in, IMP (happens during mitotic S phase) PMID:18077559
- cdc20 (DNA polymerase epsilon catalytic subunit Cdc20): involved in, IMP PMID:23267073
- raf2 (CLRC ubiquitin ligase complex subunit Raf2): involved in, IMP PMID:23267073
- iec3 (Ino80 complex subunit Iec3): involved in, IMP PMID:28904333
- cnp1 (centromere-specific histone H3 CENP-A): involved in, IMP PMID:10864871
- mis19 (protein Mis19): involved in, IMP PMID:24774534; IMP PMID:25375240; NAS PMID:31371524
- hrp1 (CENP-A chaperone, CHD family Hrp1): involved in, IMP PMID:28904333
- mis17 (kinetochore protein Mis17): involved in, IMP PMID:15369671; IMP PMID:21445296
- raf1 (CLRC ubiquitin ligase complex WD repeat subunit Raf1/Dos1): involved in, IMP PMID:23267073
- ies2 (Ino80 complex subunit Ies2): involved in, IMP PMID:28904333
- iec1 (Ino80 complex subunit Iec1): involved in, IMP PMID:28904333

Genes annotated directly: involved in, IC (9):
- fta2 (CENP-P family protein Fta2)
- mal2 (kinetochore protein mal2)
- fta4 (protein Fta4)
- fta3 (CENP-H-like protein Fta3)
- cnl2 (centromere localized protein Cnl2)
- fta7 (kinetochore protein fta7)
- fta6 (protein Fta6)
- sim4 (kinetochore protein sim4)
- fta1 (kinetochore protein fta1)

Complexes and other annotated entities (1):
- CENP-A recruiting complex: involved in, NAS PMID:31371524
